Gene list: nherf
Species: Homo sapiens
Database: Harmonizome dataset GeneRIF Biological Term Annotations
Set type: biological term
Association: gene-biological term associations from literature-supported statements describing functions of genes
Measurement: association by literature curation

Genes (12):
ATP6V1E1, ATP6V1E2, CFTR, EGFR, ETV5, EZR, GRK2, NHERF1, NHERF2, NHERF4, PDGFRB, SLC26A3
